# negative regulation of receptor signaling pathway via JAK-STAT

Organism: Xenopus tropicalis
Source: Gene Ontology annotations
Aspect: biological process
Evidence codes: IBA biological aspect of ancestor

Any process that stops, prevents, or reduces the frequency, rate or extent of a receptor signaling pathway via JAK-STAT.

Genes annotated directly: involved in, IBA (11):
pias2, ptpn2, LOC108647342, pias3, pias4, socs1, socs2, socs3, cish, pias1, socs3l

Identifier: GO:0046426
Synonyms: down regulation of JAK-STAT cascade; down-regulation of JAK-STAT cascade; downregulation of JAK-STAT cascade
Parent terms: is a regulation of receptor signaling pathway via JAK-STAT; is a negative regulation of receptor signaling pathway via STAT
Regulates: negatively regulates cell surface receptor signaling pathway via JAK-STAT
